Gene list: HP_OPTIC_NERVE_DYSPLASIA
Species: Homo sapiens
Database: MSigDB 2026.2.Hs, Human Phenotype Ontology
Description: Optic nerve dysplasia. The presence of developmental dysplasia of the optic nerve. [https://orcid.org/0000-0002-0736-9199]
Exact source: HP:0001093

Members (11):
B4GAT1, BRAF, CPAMD8, KIDINS220, KRAS, MAP2K1, MAP2K2, PAX2, PEX2, PEX5, RBSN
